aortopulmonary window
Mus musculus, Mouse Genome Informatics, Mammalian Phenotype annotations of single-gene genotypes

a defect between the great vessels that results from failure of the conotruncal ridges to fuse resulting in an abnormal communication between the aorta and the pulmonary arteries

Identifier: MP:0010455
Synonyms: aortico-pulmonary window; aortopulmonary fistula
Parent terms: is a abnormal aorta morphology; is a abnormal pulmonary artery morphology; is a abnormal truncus arteriosus septation; is a aorticopulmonary septal defect

Genes whose perturbation gives this phenotype (2):
- Adam19 (ADAM metallopeptidase domain 19): Adam19<tm1Asf>/Adam19<tm1Asf> PMID:14975714
- Rxra (retinoid X receptor alpha): Rxra<tm1Rev>/Rxra<tm1Rev> PMID:8823298
